Organism: Homo sapiens
Source: Enrichr library Rummagene transcription factors
Set type: gene sets mined from supplementary tables of open-access papers
Resource: https://rummagene.com/

Genes (33):
POLA2 FDFT1 PTPN6 NUP107 BPNT1 TCHH NCOA4 SERPINC1 PIK3R5 GJB6 H2AZ1 OR52I2 HSPD1 FZD5 RFPL4A PLXNB1 RFPL2 CDC42 ANKRD60 OR52I1 IRF4 PSMB8 ITGA7 RFPL4AL1 TIMM50
SAT1 RFPL1 HSPB8 RFPL3 ACKR3 ITIH4 ADAM23 SPHK2

Gene list: PMC7300082-41598 2020 66556 MOESM11 ESM.xlsx-Supplementary Table 10-TSC22D1 TSC22D1
Study: PMC7300082
